Organism: Mus musculus
Source: Gene Ontology annotations
Aspect: biological process
Evidence codes: IDA direct assay; IEA electronic annotation; IGI genetic interaction; IMP mutant phenotype; ISO sequence orthology; ISS sequence or structural similarity

Genes annotated directly (50):
- Agtpbp1 (ATP/GTP binding protein 1): acts upstream of or within, IMP (results in development of cerebellum) PMID:7891151
- Atp2b2 (ATPase, Ca++ transporting, plasma membrane 2): acts upstream of or within, IMP PMID:16880690
- Atrn (attractin): acts upstream of or within, IMP (results in development of cerebellum) PMID:18064672
- Caps2 (calcyphosphine 2): acts upstream of or within, IMP PMID:19238500
- Ccdc134 (coiled-coil domain containing 134): acts upstream of or within, IMP (occurs in neural stem cell) PMID:34382738
- Cd3e (CD3 antigen, epsilon polypeptide): involved in, IMP PMID:17502348
- Cdk5 (cyclin dependent kinase 5): acts upstream of or within, IMP PMID:11226314
- Cdk5r1 (cyclin dependent kinase 5, regulatory subunit 1): acts upstream of or within, IMP PMID:11226314; IGI with Cdk5r2 PMID:11517264
- Cdk5r2 (cyclin dependent kinase 5, regulatory subunit 2): acts upstream of or within, IGI with Cdk5r1 PMID:11517264
- Cntn1 (contactin 1): acts upstream of or within, IMP (results in development of cerebellum) PMID:18354028
- Cntnap2 (contactin associated protein-like 2): involved in, IMP PMID:32675284
- Cplane1 (ciliogenesis and planar polarity effector 1): acts upstream of or within, IMP (occurs in cerebellum) PMID:25877302
- En1 (engrailed 1): involved in, IGI with Wnt1 PMID:8848044
- Faim2 (Fas apoptotic inhibitory molecule 2): involved in, IMP PMID:21957071
- Fbxo41 (F-box protein 41): acts upstream of or within, IMP PMID:26063905
- Fcgr2b (Fc receptor, IgG, low affinity IIb): involved in, IMP PMID:17502348
- Foxc1 (forkhead box C1): involved in, IMP PMID:19668217
- Foxp2 (forkhead box P2): acts upstream of or within, IMP PMID:15983371; IMP PMID:17619227
- Gabrb3 (GABRB3, gamma-aminobutyric acid type A receptor subunit beta 3): acts upstream of or within, IMP (part of brain development) PMID:17983671
- Gbx2 (gastrulation brain homeobox 2): acts upstream of or within, IMP (results in development of midbrain) PMID:16651541; IMP (results in development of hindbrain venous system) PMID:16651541
- Gpr161 (G protein-coupled receptor 161): involved in, IMP PMID:29386106
- Gpx4 (glutathione peroxidase 4): acts upstream of or within, IMP PMID:24599700
- Hap1 (huntingtin-associated protein 1): involved in, IMP PMID:18636121
- Herc1 (HECT and RLD domain containing E3 ubiquitin protein ligase family member 1): acts upstream of or within, IMP PMID:28237314
- Igf1r (insulin-like growth factor I receptor): involved in, ISO
- Ldb1 (LIM domain binding 1): acts upstream of or within, IMP (results in development of cerebellum) PMID:17664423
- Lhx1 (LIM homeobox protein 1): acts upstream of or within, IGI with Lhx5 (results in development of cerebellum) PMID:17664423
- Lhx5 (LIM homeobox protein 5): acts upstream of or within, IGI with Lhx1 (results in development of cerebellum) PMID:17664423
- Lmx1a (LIM homeobox transcription factor 1 alpha): acts upstream of or within, IMP (results in development of cerebellum) PMID:1638738 | involved in, IEA
- Mecp2 (methyl CpG binding protein 2): acts upstream of or within, IMP PMID:18571096 | involved in, IEA
- Myo16 (myosin XVI): involved in, ISS
- Nav2 (neuron navigator 2): involved in, IMP PMID:21419114; IMP PMID:32081718; IMP PMID:35218524
- Neurod1 (neurogenic differentiation 1): involved in, IMP PMID:10398678
- Nfix (nuclear factor I/X): acts upstream of or within, IMP (results in development of cerebellum) PMID:21800304
- Nlgn4l (neuroligin 4-like): involved in, IMP PMID:18227507
- Nr2c2 (nuclear receptor subfamily 2, group C, member 2): involved in, IMP PMID:20393820
- Pdss2 (prenyl (solanesyl) diphosphate synthase, subunit 2): involved in, IMP PMID:21871565
- Pfdn1 (prefoldin 1): acts upstream of or within, IMP PMID:18566413
- Pianp (PILR alpha associated neural protein): acts upstream of or within, IMP PMID:31511635
- Ptf1a (pancreas specific transcription factor, 1a): involved in, IMP PMID:15543146; IEA; ISO
- Ptprs (protein tyrosine phosphatase receptor type S): acts upstream of or within, IMP (results in development of cerebellum) PMID:15842738
- Rere (arginine glutamic acid dipeptide (RE) repeats): acts upstream of or within, IMP PMID:24466353
- Rpgrip1l (Rpgrip1-like): acts upstream of or within, IMP PMID:17558409
- Sdf4 (stromal cell derived factor 4): involved in, ISS PMID:18355758
- Sema4c (sema domain, immunoglobulin domain (Ig), transmembrane domain (TM) and short cytoplasmic domain, (semaphorin) 4C): involved in, IMP PMID:21122816
- Trp53 (transformation related protein 53): acts upstream of or within, IDA PMID:24013501
- Ttbk2 (tau tubulin kinase 2): involved in, IMP PMID:26323690
- Ttc21b (tetratricopeptide repeat domain 21B): acts upstream of or within, IMP PMID:29615573
- Wnt1 (WNT family member 1): involved in, IMP PMID:8848044
- Zbtb18 (zinc finger and BTB domain containing 18): acts upstream of or within, IMP PMID:19409883

Genes annotated directly: involved in, IEA (17):
Abat, Atic, Ccr1, Cend1, Gart, Gdf10, Hspa8, Kcnc1, Lmx1b, Lpar1, mt-Co1, mt-Nd4, Ncoa1, Ncstn, Psen1, Ptbp2, Sstr1

Further genes annotated to more specific terms (70):
Aars1, Abl1, Abl2, Agtr2, Arcn1, Atg7, Atp7a, Atxn2, B4galt2, Cacna1a, Cbln1, Cbs, Clp1, Comt, Coq8b, Crk, Crkl, Dab1, Dixdc1, Dll1, Ezh2, Fktn, Fzd4, Gas1, Gba1,
Gli1, Gli2, Gnpat, Grid2, Hspa5, Igsf3, Kif14, Klhl1, Kndc1, L1cam, Lrp6, Map2k1, Mdk, Myh10, Naglu, Nanos1, Neurod2, Nrxn1, Ogdh, Ophn1, Pantr2, Pcnt, Prox1, Psap, Ptpn11,
Rfx4, Rora, Samd4b, Serpine2, Sez6, Sez6l, Sez6l2, Skor2, Slc25a46, Smo, Sptbn2, Trnp1, Ttll1, Tuba1a, Ulk1, Uqcrq, Usp9x, Whrn, Wnt7a, Zfp365

GO term: cerebellum development
The process whose specific outcome is the progression of the cerebellum over time, from its formation to the mature structure. The cerebellum is the portion of the brain in the back of the head between the cerebrum and the pons. In mice, the cerebellum controls balance for walking and standing, modulates the force and range of movement and is involved in the learning of motor skills.
Identifier: GO:0021549
Parent terms: is a animal gross anatomical part developmental process; part of metencephalon development
Child terms with annotated genes: cerebellum morphogenesis (62); cerebellum maturation (4); cerebellar cortex development (74); cerebellum vasculature morphogenesis (1); cerebellar neuron development (5)
